gated channel activity
Drosophila melanogaster, Gene Ontology annotations

Enables the transmembrane transfer of a solute by a channel that opens in response to a specific stimulus.

Identifier: GO:0022836
Parent terms: is a channel activity
Child terms with annotated genes: mechanosensitive monoatomic ion channel activity (11); voltage-gated channel activity (44); ligand-gated channel activity (283); temperature-gated ion channel activity (1)
Aspect: molecular function
Further genes annotated only to more specific terms: 326
Evidence codes: IEA electronic annotation

Genes annotated directly (1):
- TrpA1 (Transient receptor potential cation channel A1): enables, IEA
